FR 139317
Homo sapiens, DSigDB

Evidence: PubChem bioassay activity

Targets (1):
- CYP2C9 (cytochrome P450 family 2 subfamily C member 9): Potency 6.3096 uM
